Transcription factor: EDF3 (AT3G25730)
Species: Arabidopsis thaliana
Database: AGRIS AtRegNet

Confirmed direct targets, PMID 25533953 (1):
- MYB46 (myb domain protein 46)
